Organism: Homo sapiens
Source: TFLink, small- and large-scale evidence (part 4 of 5)

Targets, continued:
KPNA4, FOXH1, NRG2, INPP5E, ATP8B3, LRRC36, ROR1, SLC38A2, IGFBP3, ARFGEF3, ING3, PRKCE, PARD6A, DHX36, DDI2, ZBED3, SUSD6, TRIM55, TRMT10A, ARHGEF25, FUT6, RPUSD1, ZNF26, CATIP, ME3,
SH3BGR, YAE1, KBTBD7, TBK1, MINDY2, CDK5RAP1, RNF43, ENDOD1, MXRA7, SLC26A5, KIZ, CA5B, MAPK1IP1L, DAPK3, PRICKLE4, TPM4, RGS7, FKTN, RDH12, TADA1, LONRF1, TMEM212, SLC25A12, NCOA3, H2BC15,
CPLX2, PROC, INTS6, INCENP, EGR3, MAFA, ZNF517, HOXB6, CENPH, BCL9, RNASE2, NACAD, SCAF4, GGACT, TNFSF13B, MTFMT, HS6ST2, PLA2G1B, COL5A1, EXO5, FAM107B, ORMDL2, AP2M1, PGAP1, SDCBP,
STRN3, ANP32A, ATP10B, SLC18A1, PCBP3, AZIN2, UCK2, FBXO30, DNM1, DGKH, SLC35G1, USP2, IL27RA, ANAPC7, EPHX4, MBD5, CUL1, NRP2, SLC19A3, FSTL5, COQ9, CCNY, KXD1, SLC35D4, SEMA3F,
ANK1, CR2, SCRN2, GNAT3, ZCCHC7, RASD2, MTLN, CCNF, GGT1, SAP30, IKZF1, SACK1A, MNS1, SH3BGRL, SCUBE1, ARID4A, SMARCE1, PRMT2, RAPGEF5, PET117, TLX2, TMEM47, PTGES2, SRP68, PCDH10,
TUBGCP5, TM2D3, CIB1, PIM3, HECA, SUMF2, VWA7, PPOX, BRCA2, TRAPPC4, KRTAP19-7, NCAPH2, GPR85, GSX1, MSRB2, CUL5, CDK4, BAHD1, TIMP2, CELF2, PREP, AHCTF1, SFT2D3, RRP1B, MCEE,
CLN8, POLM, ZNF512B, ZDHHC8, PRSS23, SH3GL3, GEMIN2, LIPH, HTR4, FMN1, CRTC3, COPS7A, TEC, MT1A, CDH3, PTGS1, MAEL, PANK1, ENO2, RB1, ATG14, ZFP1, GOPC, RAD17, SREK1IP1,
KAT7, KCNJ13, FAM151B, SLC31A2, UBTD1, PIK3CD, SMAD7, THAP10, CERS2, TONSL, OTULIN, OAS1, HHIPL1, ESYT2, CCDC28A, DPM2, IDS, LEPR, PKIG, SCN2A, DEPDC5, BTK, UHRF1, AOX1, TP53I11,
PMS1, ZNF784, IGLV3-12, ABCA4, SACK1F, GPHRA, CNOT12, ZNF234, HIPK3, SCO2, CYP4A11, PEX16, PFDN1, MANBAL, AKNAD1, TRIM74, ATP11B, ZNF699, ZNF14, DTYMK, PLXDC1, C6, ZFP14, YPEL4, CHORDC1,
ZNF225, FAM3D, ARG2, ZNF285, SLIRP, PRAF2, HNRNPH3, NIPSNAP2, NR2C1, PLAU, ATP6V1G1, KLHL12, TSPYL2, DYRK3, KIF4A, ZG16B, CXXC5, FEM1C, S100A2, ZNF805, PARM1, FGFR2, WBP1, UTP20, PARD6B,
SRSF3, PUF60, ANGPTL6, PLEKHO2, CRMP1, KLHDC7A, MAST3, CCDC171, ZFP30, FAM47E, MATN1, HIRA, TBCEL, RPL10A, IHH, SPAAR, KLHL17, TMEM120B, FKBP2, ZBTB38, NTRK2, MGAT3, CLINT1, SH3GL2, PLAAT3,
H2BC13, NOD1, CHKB, RNF167, FAT2, PLIN3, GCDH, ZNF280B, STK31, CHMP4B, TMPRSS11F, ADPGK, IL10, NCAPD2, ATG9A, DNAJB9, TRMT44, P4HB, STIMATE-MUSTN1, POLR1C, CACNA1E, DNAH6, CD164, CXCL2, DAB2IP,
PFKP, SLC28A1, TUBB8, EXTL2, ATP6V1B1, LRP2BP, NINJ1, FIZ1, ICMT, SLC17A2, KIF13B, HAX1, USP30, RASL11B, SLC25A1, MTRNR2L13, GLYATL2, KCNAB2, C12orf57, TMPO, ADD1, SEC61B, PRPF3, CD37, HINT1,
MYCL, ZNF174, ELOA, ZFX, ISYNA1, PLEKHG4, DNM3, RACK1, FAM53C, TFF1, BCAS1, AREG, PRRC2B, DPY19L4, RHBDD2, KAT8, TRIM6-TRIM34, F8, JCAD, ZNF695, ART1, PCID2, PLCH1, ABHD17A, JAZF1,
ADAM28, PRKACB, METAP1D, GAK, SSR1, OTUD5, EIF2S1, NDUFA11, POM121C, CHD1, AARSD1, NOP53, NOCT, DQX1, WTAP, PPP1R13L, HECTD1, ZNF707, POU4F1, JMJD1C, CALY, MESP2, PPWD1, HAS2, NUSAP1,
KLHL20, CYP4F2, LTV1, CKMT2, ENSA, RAD51, GCNT2, ZNF391, FARS2, PRIM1, ZNF75A, ORAI2, TAFAZZIN, UQCC3, PRSS3, TNFSF15, TRAPPC10, RAD52, CLCN2, GPX8, AMBP, MAPKAPK3, PLK4, PRDM15, WDR82,
COA3, WDR37, HMGCS1, MAGI2, LY6G6E, CFAP65, C16orf86, CHRNE, ATP5ME, TM7SF2, ABHD12, KCMF1, CUEDC1, RGPD8, SYNE2, CPSF4, TMEM258, DENND1B, FTL, POLR1G, TUBB, PPFIBP1, SAP25, DRC7, UBE3D,
GPI, BATF, DHPS, ZNF326, RPL19, PTHLH, SORCS1, P2RX1, BIRC7, SLC22A31, FANCM, C8orf58, RAB3C, BMP3, DENND2D, BAALC, UBR1, ULBP1, JTB, LTC4S, TMEM229A, ACOX3, TCP11L1, IGSF11, RAI2,
USP36, HMX2, LSM14A, PMFBP1, KCNJ2, SACK1E, NOB1, MED17, ZNF274, TLR4, MPC1L, NF1, FOXK1, ZNF765, GLRX3, CLDN6, ZUP1, PRSS27, MT-ND1, PIK3R3, ZNF138, BDKRB2, MUC13, GRPEL1, MRPL17,
AAR2, FRMPD1, PGBD4, TOLLIP, MRRF, CETN3, EFCAB5, RAMAC, PRKCSH, FBXO25, RBM6, PHGDH, GLI2, LRRC28, FDCSP, GPATCH4, EPHB1, GALNT11, BCAT1, GAL, ACP1, FBN1, ABTB2, EFNA5, FLAD1,
SPAG4, IGSF8, CDC42, LANCL2, NEK8, BORA, SMC5, ATP5MF-PTCD1, DNHD1, AVPR2, RRP7A, TWF1, UBE2L3, SMARCB1, NDFIP1, CSNK1A1, RNF170, ARAP1, EXOSC9, SF3B4, NFIA, FMNL3, ANAPC16, LXN, MAPKBP1,
FANCE, FLVCR1, CIBAR2, RBM22, RPL15, LEMD3, ZNF501, HGFAC, HIRIP3, MAP3K21, DCAF15, SH2D7, AK2, MRM1, ICAM4, SDC4, OSBPL6, JUP, KCTD16, TRIM39, CBLL1, USP3, TGIF2-RAB5IF, CISD1, TAPBP,
FBN3, EGLN3, KCTD9, TIGD6, PPP4C, MAP3K2, ABCC3, PLA2G4A, PTGDR2, YTHDF3, RAD51AP2, BMPR2, TFEB, PEX7, CD99L2, CCL16, KCTD12, PEG3, ITIH1, ISY1, LAMTOR4, NOL7, TLR5, AURKA, INS,
TPPP3, POLR2E, GOLGA5, INTS11, CPEB1, SLC25A21, EIF4EBP3, DNAJC25-GNG10, HTD2, MAT2B, IZUMO1, SPRYD3, GDI2, ZSCAN9, FXYD6, RALGAPA2, TTC39B, IGKV4-1, CUTA, MDM2, PAQR3, PGR, LRRC73, C2CD3, PSMC3,
SDSL, HEXD, CCDC43, TSLP, PSMA2, TULP2, RTN1, SLC3A2, ERI3, NDC80, NCLN, ELOC, SERTAD4, CLOCK, MAMDC4, PIPOX, ETV7, PRSS36, IQSEC2, RAB22A, PICALM, TMEM35B, POLR2J2, IL21R, GABRE,
GNA12, CCDC192, TEX38, HES7, IL1RAPL1, SOX18, HYPK, SAP30BP, INSL6, MT1F, INTS7, PIAS3, PLXNB3, SHLD3, SMPD2, TMEM115, DEPTOR, MPIG6B, ZNFX1, IWS1, BMP1, SPATA24, CD3E, GAMT, ZNF394,
MRPS25, PRUNE2, NSRP1, PRPSAP2, RPAP1, NTPCR, IGLV1-47, CRY2, RTN2, LY86, PDE11A, RWDD3, GARNL3, PDXP, KIF26A, ZNF675, ZNF267, CRAMP1, CCL25, SNRPE, VAV2, MMRN1, MEOX1, IFT88, TIPE1,
ME1, SOX14, ATP1B3, AMIGO1, ACTR3C, LCN2, NUP88, CFAP46, DYNLT1, TMEM87B, HSF1, MIEF1, TRIM8, SHANK1, DDIT3, NAAA, RGS16, ZMYND15, ZNF610, DOLK, UBXN1, ACAT2, CHRNB4, PERP, ANKRD20A4P,
SERINC1, RAPH1, ARHGAP20, CCDC32, ZNF609, CLBA1, CYP46A1, ZNF860, SEC14L2, NACC1, RPLP0, SPSB3, FUT8, FHAD1, ETV1, RFC2, CAB39L, ITGA4, RBM42, HMCES, KLHDC8B, CHIC2, ARRDC1, ADIPOR2, GSTK1,
ROBO3, EML1, SHISA2, TTC38, PDCD2L, L1CAM, E2F6, IFT80, RNF150, ANKRD2, CDK16, CNN3, ATG10, GPR162, ST3GAL2, CLP1, LTBP4, ANKS6, DKK1, SYNGR2, U2SURP, LARP4, EMP1, ZNF680, UBALD2,
NECTIN1, RCN1, TRDV3, CWC22, COPS7B, CARNS1, PPP1R3G, BIRC2, PRRG4, FAM187A, MTPN, SMAGP, ERGIC2, ADAT1, SNCA, ERN2, TMEM167B, API5, SMIM10L2B, SEC14L6, CKB, PIDD1, SLC7A1, IGF2BP2, PITPNM3,
GTF2IRD1, HLTF, DTD1, LRP5, CSTF3, CCDC25, SPSB4, DMD, WRNIP1, SELENOV, HOXB4, HYCC2, SYNC, H2BC3, NDUFS8, ATP8B1, ZFHX2, DSEL, SDCBP2, FOXD1, MSMB, TBC1D17, SURF4, ADAMTS17, BIRC3,
DDX42, TMEM98, ERBB2, BCAN, PDZRN3, MROH6, ATF7, PCGF1, ZNF629, TYK2, GTF2F1, TOP1MT, MON2, CTIF, LRRC46, DLX2, DCTN6, PITPNB, SLC35H1, KLK15, MTF1, ZDHHC23, AEN, PHAF1, EID1,
PGAM1, MRPS30, FNDC1, NOL3, ZC3H14, KLC1, CMSS1, CPEB4, PITX3, SPATA4, ASNSD1, IFT54, MAPRE3, EDEM1, LATS2, AKAP11, SLC7A6OS, TBC1D9B, PCMTD1, GNAT2, LTBR, SEC13, DVL1, MUCL3, ZNF875,
CMKLR1, FUT2, MDN1, SYT7, SESTD1, ATP6V0A2, ABRAXAS2, BARD1, SCN4B, C8orf48, ADPRS, TIGAR, SEMA3G, CFAP92, SLC25A15, RAB13, NUDCD2, NIBAN2, HPF1, ATG4C, RNPEPL1, HEXB, GSDMD, SLC17A3, LOXL3,
NDST2, CTPS1, ZNF7, AFG1L, IPO9, ENTPD7, VMAC, DIAPH1, SCNM1, POFUT4, ARGLU1, RANBP10, KANSL2, MNMIP1, GDPD1, PTPRD, RTL5, APH1B, NOSIP, CD6, LYPD3, DCHS2, TMIGD1, DNAH2, OSBPL8,
RHBDF1, EGR2, DHX16, MSH5, ADAM15, CD163L1, BCORL1, BRSK1, EIF3H, CYP26B1, FANCD2, DHODH, ABITRAM, SLC39A14, SLC2A3, PKMYT1, TCF19, CFAP68, TMOD1, TNFSF13, LYSET, PHLDA2, SNX20, VWA3A, TM4SF1,
PAIP2B, SPEM2, CNGA1, ZFHX4, C1orf167, NLRC4, CLEC2L, HINT3, CPNE1, TRPS1, HCN3, HSD11B2, PDS5A, SNRNP48, BIRC5, FRMD1, PDE4DIP, XPO1, POLR2L, IL23A, RAD54B, PPM1L, ACVR2B, IFI30, KIF17,
TOMM20, TIMELESS, FOXF1, PTK6, NUP62CL, ZNF558, SAXO2, PIF1, TMX1, MAP3K13, PPID, ORC1, MANEA, RNF24, GRHL2, SPATA13, CADM1, MSH4, ARL14EP, CLSPN, ATG16L2, LDLRAD2, A1CF, P4HA3, DSG3,
PPM1H, RPS6KA6, ELP2, RPL37, ZYG11B, CFD, MITF, CCDC59, SEC24B, VNN3P, PGGHG, HNRNPA2B1, TMEM117, TRIM16L, MYCBPAP, SERPINF2, DDX18, ZFP3, H2AC11, AKAP19, STUM, DLEU7, CDH5, CEP85, FADS3,
CTHRC1, DCLRE1C, GTF2E1, SKA3, TMEM116, CEP15, ALDH6A1, CIB2, AKAP8, HDAC2, SLC5A1, LYNX1, RPS6KC1, TMPRSS2, NUFIP2, MAML2, MPZL1, ACADL, RFTN1, NEURL1B, CCNDBP1, CPNE5, CDR2, TOP3B, CDK13,
ATG4A, C6orf47, MORF4L2, RGS9, ESR2, C3orf70, ORMDL1, PSMD6, CHD8, CDS2, LRRC34, PDCD2, TRAV8-3, TNFAIP8, EIF4A1, DMXL2, FGF19, NELFE, AKIRIN2, WDR64, PPP1R12B, STAG2, TUBG1, SLC29A2, DSTN,
SEC11A, RADIL, LOC730098, PTPN1, RASGEF1B, SRRM3, INPP5F, ATE1, ULK2, NFATC2, WIPI1, NOL8, KIF2C, AXL, KLHL35, SMKR1, SLAIN1, APPL2, URGCP, UBAP2L, HIKESHI, BORCS7, MCM3AP, CNOT10, PPIG,
AP1G1, PTPRM, DCP1B, PPP1R1A, MON1A, IL18R1, PLCB4, RPL17, MED18, MATR3, AHI1, LTAP1, TLK1, GGA1, CHTOP, SLC6A9, POGK, UIMC1, SUN5, ABR, HENMT1, CNKSR2, EXOC3L4, RNF25, KLF7,
HESX1, FAHD2B, CLPTM1L, IPMK, CAPN5, CCDC121, MAP6D1, BEX3, LYSMD4, KCNJ6, FADS1, BRI3BP, POLQ, ABT1, DROSHA, AMT, RAB23, MAX, PFN2, ENTPD2, ASAP3, TRMT61A, GCC1, GPT2, TFB2M,
WHR1, CARD14, GREB1, TPH1, GIMAP1-GIMAP5, SYTL5, ZNF641, ITGB4, CTSV, PLEKHG5, YIPF6, SIRAL1, TNS1, EEF1D, SRCAP, ABCD3, UNC93B1, NADSYN1, N4BP3, ATR, COQ7, DHX9, VPS37C, SMIM35, RBKS,
FAM219A, PEX12, TSNAX, TMEM102, TRAPPC2B, SOX5, MMP16, MOB3B, AADAT, EPN3, SIDT2, DDB2, NOP16, STIM2, GNPTG, ARHGAP22, SLC34A3, RCAN1, RIMS1, TPPP, NSG2, USP49, KLRC3, HDHD3, DOCK7,
FPGT, ADGRF4, CRTAP, RPL5, SBK1, GBA1, SLC6A15, RNF112, KSR1, FMO4, OAZ2, ARAP2, SYCP2, RPF2, PTPN21, C1QTNF6, TTC14, UQCR10, NF2, CCPG1, DBNDD2, RBBP5, FLYWCH2, VRK2, INPP5B,
PRR4, CARM1, RNF6, RSPO1, PER3, PCDHGC3, CPT1C, RUNX3, CCDC122, RASGEF1C, GPNMB, LRAT, CDC45, SLC25A5, ATP6V0B, PCK1, ACADM, PHLDA3, ADARB2, DNAI3, PITRM1, DNAJC24, UNC5A, ZNF195, KIF3B,
UGT1A6, OXT, ETNK2, ATXN7L3B, PAQR5, TTC7A, ALDH1B1, ZNF354A, WSCD1, H3C1, PRR14L, TEX9, TMEM219, PPFIA1, CDH17, INSIG1, CPM, S100A10, PLCD3, GTPBP10, SENP7, KLHDC2, ZBTB20, CORO2A, LAMP2,
NEUROD4, GH1, PGM5, LEPROT, TOMM6, SCARA3, ABHD15, SNAP23, FSTL3, PLTP, EMC6, ZNF254, MED9, PNISR, RGS14, FITM1, DUS1L, FNDC3A, FAT3, FANCB, HERC2, TMEM95, PRKAB1, GMDS, KIAA1614,
HRAS, USP43, EPB41L4A, USP12, GKAP1, G3BP2, MAP3K15, LPIN1, NMD3, CDH1, SMARCD1, HBS1L, TNK1, ADGRG6, WWP2, TMBIM4, GNG2, TACC2, ZBTB9, SAMD14, PARL, PELP1, ZBED8L, BLOC1S6, SH3RF2,
CCNC, TGFB1I1, SEPTIN9, CENPE, GTPBP4, SACK1B, C1orf56, CEMP1, SLAMF7, KCTD10, PLA2G4B, MOB1B, DSTYK, KRT13, CANT1, ARHGEF18, RTEL1-TNFRSF6B, TRIM6, SLC23A1, NECAP2, ITGA5, SULT2B1, GRM2, RPP30, PSAT1,
PMF1, SP5, GOLGA8B, FBXL22, NUP93, PNPLA6, SEPTIN7, TRAJ6, ZDHHC13, MXRA8, GOLT1B, TRIR, PRH1, LAT2, TAAR5, LIG1, WDR47, SGCZ, TFCP2, TRAPPC13, KIAA0930, H2AC6, KCNIP4, MIGA1, ABHD3,
PSD, BRD8, AP3M2, CGGBP1, SMIM24, FEM1A, TMEM126B, CERKL, WAS, CFAP91, PRSS56, LRG1, ALS2, CALML5, IFNGR1, ZC3H11A, VIPR2, PER2, POU2F1, AHRR, SPHK1, PELI1, SMAD2, CACUL1, KCNN2,
HSPB3, DCTN1, OBSL1, ALDOA, SLCO3A1, EDA, CCDC102B, SULT1A2, TNFAIP3, SMIM7, MTMR4, EFHD1, TRRAP, C1orf198, GRK2, GPR119, SAT2, DDX52, DIMT1, NCBP2AS2, FZD5, GBP2, KRI1, NRG3, L3MBTL2,
ATF4, CCDC148, KNDC1, FKBP11, RAB37, CYP4B1, DZIP3, TNFRSF10C, COPS6, CYSTM1, HSD17B14, ZNG1F, MVK, MRPL28, PPP1R35, SBK3, GRID1, TCEAL4, UBASH3B, GDE1, SNX8, GTF3A, TMEM266, LENG8, DNAJB5,
RBM25, QPCT, RBL1, CCDC167, CLK4, TOP3A, NUDT12, DNAJC3, TRA2B, TCIRG1, PKP2, SUPT5H, PDLIM7, CASC3, DDR1, ATP7B, SASH1, ANKMY1, CALCB, RORC, SCRT1, RHEX, KLF2, COMMD10, GTF3C2,
GPR135, SAMD5, TAF1A, GTSE1, CFAP97D1, NANOS3, POPDC3, CDK17, SCYL2, AGK, ENTR1, JDP2, TMEM263, SACM1L, SMIM19, NFE2L2, EDEM2, HERC5, SAR1A, GNPAT, FAF2, NHP2, LSM1, TUT4, NFKB1,
TEX48, KYAT3, ILK, WDR87, NCSTN, PDCD11, TEKT3, COL9A1, CCDC34, CTH, C17orf67, P2RX4, OSCAR, AJM1, ZNF598, ZNF800, ID2, HHATL, MEF2A, PSKH2, ZNF165, TNKS2, DACT3, KCNE2, MELTF,
PCF11, LRTM1, CDH26, LTBP3, NAB1, DAAM1, SLC22A11, TEX28, CLIC5, GPSM2, CDC42SE1, COPS5, ZNHIT2, WNT1, SYT9, PAWR, DCAF17, C12orf76, PTGER4, EDC3, GDF11, TBCB, ADIRF, ARHGEF16, REPIN1,
INVS, ENTPD8, TJAP1, SLC36A4, E2F4, CDC50B, NCAM2, DPYD, RUNX2, KISS1R, SMIM13, MAP1LC3B2, ZCCHC8, ITIH6, ZNG1B, RMDN2, ZNF746, TSPAN16, PPP2R3C, KIF9, TXN2, TMEM179, ZNF524, P2RX2, PSMG3,
SP3, SEMA3C, STRADB, SMPDL3B, HAUS6, MCRIP1, MAP3K19, RPL23, ADGRF5, MINDY1, ANKRD54, TSR1, EFNA2, SOS2, MPHOSPH10, SIGLEC9, KCNA6, ACVR2A, MYBPHL, ANTXR2, NDUFB10, DIO3, AP1S1, SLC71A1, PRDM11,
WBP2, PARP8, TRIP10, IL4R, UTP14A, ZNF668, NDUFS2, EPRS1, TMEM120A, PLRG1, ZMYM3, DCAF4, COA8, TP53BP1, NEK4, COL4A3, SAR1B, C2orf72, CFAP95, PIKFYVE, DSN1, MATN3, HEXIM2, RPL36A, GNA14,
MKLN1, NME4, SPRY2, SRM, CSF3R, HOXC8, CARD8, NXT1, RELA, ZMAT4, CHGB, USP10, LHB, TTLL5, TMEM72, GRIK4, OSTM1, GRIFIN, CCNE1, SNTG2, ABHD11, SOX21, GFM2, FKBP4, CEP104,
ARRDC3, ZNF317, BARHL2, TTC13, GALE, CEP250, C1QL1, DNAJC27, UBE2V1, NOC4L, PGF, DMPK, RYR2, NUDT13, CHST5, ZNF507, ACSF2, NOX1, NAB2, SGTA, HOXD12, CCNO, NEDD4, KRT72, IMPA2,
PDHB, SH3GL1, MARCKSL1, TRIM59, TSC2, CALU, CBX4, ZNF226, ARSF, RAB4A, ACBD7, DNAJC12, TMEM260, RBM20, PDK2, GOLGA1, GPR21, ANKRD31, BTG3, NCAPG2, MBD2, SENP5, CREB3L1, ZNF549, SPRYD7,
MAGEF1, SNX6, MCHR1, SACK1G, CWH43, SMAD4, HAND2, AKR1B1, TMEM43, SHROOM1, STX3, RAB2B, MRPL58, KLF17, ANKRD11, ETNPPL, TNNI2, MREG, ELMO1, FH, COPB1, RPS10-NUDT3, MSMP, PLEKHM3, RGS22,
CYP2B6, TMEM67, PEF1, SLC25A30, UCP2, GSS, IPO8, MAPDA, ZAP70, PRPF19, TMEM147, CAV1, CWC27, MUC20, ARL16, ADAT2, WDR17, SLC35F6, TMED2, TMEM41A, KLK1, HOXC13, NAPG, DCK, PCK2,
PPP2R2D, POLR2K, DENND5A, ARL4C, SYS1-DBNDD2, BAIAP3, ABRA, HCFC1, FOXO6, ARPC5, SVOPL, DENND2B, A3GALT2, GALNT13, SKIC8, EPHA5, KLHL27, PLXNB1, PEBP4, PPP1R15A, PTPN9, SERPINB7, UBLCP1, BBS12, CREB5,
CMTM4, CNIH2, ABHD17B, BORCS8, SAMD13, CTSZ, H2BC4, ATP2B2, ANKRD52, TESMIN, RAB3GAP2, GNPDA1, KLHL24, PITPNM1, ABCA3, MEI1, KLF15, CRYZ, COA7, RASIP1, FIGN, CDC26, GOLGA2, PLA2G4F, EFNB1,
HABP4, PLGRKT, ERCC2, GTPBP2, STAC, AVPR1A, DCAF16, AGGF1, PML, ASIC2, USP41P, TRMT6, DFFA, EML4, KBTBD2, NDUFC1, ZNF584, TAS1R1, CD4, PDLIM3, BARX2, HSD17B1, TSC22D3, ZNF140, FADS6,
IGSF23, PFKFB2, VPS8, CCDC85A, CACHD1, RNF152, BMF, TSPAN4, DPYSL3, BCKDHA, IP6K3, FHL1, CCND2, RGSL1, P4HTM, SPATA17, NT5C3A, IL20RA, CAMK2N2, MYO3A, SVIP, IGLV3-21, NPTX1, METRN, NDRG1,
STX17, FOLR2, GUCD1, AOPEP, WASHC5, AMH, ZSCAN29, RAE1, SLC38A6, EIF1, GPA33, HTT, BRI3, APLF, FBXL8, BNIP3, IL6, CPE, PEX3, TRAF3IP3, MAFB, EVX1, MIDN, CCDC15, ROMO1,
ASS1, SEZ6, HIVEP3, PPP2CB, SELENON, VAPA, DGCR8, RDX, HSPA12A, SREK1, MPST, PCNA, AFTPH, ERVV-2, GAB2, ZSWIM4, CDCP1, PDAP1, FOXO4, CITED2, UBA7, MRPS35, TCF25, OPLAH, TMEM63A,
ACE2, ABCA1, SIRT1, ADAMTS3, UVSSA, TYW2, KRT16, DUSP15, PARP9, ARPC5L, NUP210L, ACOT11, MANF, WDR93, NPY1R, MAN2A1, CGB7, DEDD2, KCTD1, GLB1L, GPATCH2, POU2F3, MCM7, OR52K1, UGT2B4,
PLPP2, EVA1C, ELOVL4, SCAI, CUL2, EOLA2, SULT1A1, SSR4, GPRC5A, HMGA2, NDUFA7, FZD6, SMIM29, ERBB4, MED29, PPP1R1B, SF1, ZFP57, BLCAP, TMEM39A, PERM1, TPST2, OSBPL7, FECH, PIP4K2B,
DNAJC9, NDUFA10, ATP1B2, KALRN, ZNF25, HNRNPC, RARA, USF1, NEURL3, TG, POLA2, CMTM8, NPHS1, STRN4, PYCR1, DNAJC22, HERPUD1, MRPL30, BICDL1, ARPP21, CACNA2D2, FN3KRP, RBMS1, CES2, ARL6IP6,
CLDN11, SPACA5, TBCE, TENT5C, CD244, SMG9, SCFD1, IL17RD, SNUPN, PUM3, FGF18, NLGN2, KDM3A, SACS, P3H2, PEX6, TDRD7, GGPS1, LIPT2, FAM149A, ATG3, FTCDNL1, GYG1, PTAR1, TMEM80,
TRIM28, BRSK2, TATDN3, COL17A1, RABL2A, DISP2, YPEL5, WDR4, RNF185, COL28A1, CCDC71, CPT2, ARHGAP23, CLIC2, BRD3, APOC3, LUC7L2, CDC34, CKAP2, HOMER3, SSH2, NTMT1, ARMC9, NEU3, RWDD2B,
EPN2, ODF2, KCNH7, MIXL1, SFXN4, RNF168, SMYD2, FOXK2, MPHOSPH6, UFC1, UBE2J2, LYG2, AURKAIP1, CCDC140, ADCK1, CBLC, IGF1, C7orf57, ZNF224, SLC8A2, ADAP1, ICA1L, RTKN2, CDIP1, ZNF337,
SF3B3, EXD1, CCDC74B, CREB1, GSG1L, SASS6, ZNF428, DMWD, IFT22, ZNF324B, APBB2, SYMPK, SKAP1, EDN2, LIN7B, SEPTIN2, RAD54L, IRF2BPL, NUDT2, CSK, PSMC1, GPR34, COPG2, SRD5A3, SRPK3,
SMIM10L1, BDNF, FMN2, ZNF473, METAP2, TREX2, TFG, ZNF787, TMEM69, STXBP1, LZIC, TBR1, NUDT1, ILDR2, UGT8, BMPR1A, CYTH4, WDTC1, ZNF714, RTF2, SMIM26, KIF11, CD53, USP47, ACOT1,
TOGARAM1, ACTA2, LMBRD1, RASL10B, TRIAP1, MYO9B, FBXL7, SNAI3, EPHB6, PROZ, LHX3, FNDC5, RASSF7, EEF2KMT, ASB16, AMMECR1L, CCN5, GJC1, ANXA13, DENND1C, COLQ, GAPDH, ADPRH, ORM2, RPL34,
TOM1, BLOC1S4, CYTH2, BIVM-ERCC5, LBHD1, CDPF1, DRC10, C9orf152, ABTB3, LRRC37B, CACNA1C, SLC49A3, RBFA, CFAP61, NFATC4, EGFL8, ATP5PD, RMND5B, C5AR2, SLC31A1, NRSN2, SATB1, SLC17A7, CDC42BPG, WNT7A,
PRKAR2A, MTMR11, CHFR, SCGB1D2, TAF5, SLC26A10P, CC2D1A, POLR1E, DEPDC4, FAIM2, PIM1, C17orf113, ETV4, CNNM2, TFRC, GALNT7, EPAS1, CLDN9, CDC50A, SBK2, RNH1, ZIM2, CHCHD5, RHOU, MAP3K10,
IKBKE, MZT1, CLIC1, FBXO9, NKAIN4, SEL1L2, CPVL, TCF7L2, SRRM1, PSME3, ST6GAL1, PHYHIP, PTPRE, BECN1, CLNK, MCF2, CAV2, MICU2, MDH1, CEP43, PYGO2, CFAP47, C8orf76, GPBP1L1, CRB2,
PRDM4, MED13, KCNB2, TP73, LRRC20, SUPT3H, ZNF791, ARL5B, NCAPD3, CBX1, DUOX2, SEC22C, SOWAHB, TRAV5, PRKCI, GDF15, SLC44A2, FAM221A, IL12B, B3GAT3, SPIN4, CLDN1, BMP8B, BZW2, GEN1,
NPHP1, SRD5A1, TMEM131, RBM27, TMEM236, FAM110A, GINS2, FDXACB1, TMEM160, ADAM17, RFC1, GMNC, C9, GBE1, CYBA, MIX23, ITGA2, HCN2, SLITRK6, MMP28, FKBP14, FBXO34, AMACR, MTARC1, TMEM214,
SNX22, SEMA5B, CFAP206, PJA2, PIK3R4, CELSR3, ARHGAP9, GPM6B, NEXN, ZBTB49, MRPS11, SFXN1, ASB1, ASB6, KCNH8, ALG12, ZNF488, ABAT, FRMD4B, ERMN, MLLT3, CRCP, NPY2R, POC1B, TIPARP,
SFSWAP, CEP41, PCNX1, PROM1, CTBS, C2orf92, KDSR, PAF1, AMD1, CENPA, RADX, TRMT9B, PCSK1, ZNF83, RNF139, CD99, MCMBP, MRPL19, UBE2Q2, SEMA3B, SUPT6H, TMED5, CCDC92, STMND1, VPS72,
CD2BP2, APBB1IP, TAC1, DOCK6, FKRP, PPL, DENND4B, EBF1, FANCA, GTPBP8, GSTM2, AOC3, TOE1, KIF19, DYNLL1, ASIC1, ARSJ, UPK3A, AMPD1, CORO7, CNOT11, IGFL4, PCDHA8, ETFRF1, DERL1,
CS, CFAP161, SLC25A39, SLC35B3, ARID3A, SPATA6L, HADH, TMED10, NSL1, SERP1, SIPA1, ITPA, SLC25A20, ZNF143, EDDM13, CLCN6, TBC1D31, CSTF2T, FKBP5, RPL36, RETNLB, TREX1, HARS1, TIPE3, TMEM123,
PADI2, CD36, MLH3, NTHL1, MTOR, SPAG17, CSNK2A1, RAB29, PGAP2, DHRS13, NCBP1, NME9, SPINK4, METTL21A, FOXA3, LGALS3, ACSM3, NUP37, CEP72, REV3L, ASGR2, OPA3, MAT2A, URI1, CHML,
KDM4B, F2, CATSPERB, TMCC2, SPON2, RAB31, NOS3, PIP5K1C, HERC1, IGLV1-36, BCO2, OSTC, YBX1, EMC10, PPHLN1, KLB, UROD, CEBPZ, PDCD5, NDRG3, ZRANB2, PTOV1, CAPN11, ASNS, CDHR1,
LIN37, FBXW2, ZNF572, WTIP, STAT5A, ZNF350, ZXDC, RALGPS2, SPRED1, ZNF331, ZNF718, ZNF688, RNF207, TASP1, GLRX, TXNRD1, DMTN, PLAT, GAST, TMEM25, UBXN4, DEK, DCUN1D3, KMT2E, DOK5,
SNX24, ZBED4, NKAIN2, TMEM208, RXRA, MEMO1, CAMLG, WBP1L, COX6B2, XYLB, MRS2, CNTROB, EN2, VPS54, COG8, SOX6, IER3, HMGN2, NOTCH2NLA, CLU, UPK2, SLC33A2, ZSWIM5, TLE6, SEC61A1,
CASP9, EIF5A, FBRS, CCNT2, POU6F1, KLHL26, SLC75A1, COQ8B, GPANK1, FAM241A, MYRF, C1QBP, NUS1, TEDC2, C19orf25, DCTN5, AKT1S1, DLGAP4, RNASET2, SYDE2, PDLIM5, PEAK1, MMP25, ZPR1, UTP4,
UNC50, RARS1, APOBEC3B, EEF1AKMT4, AGPAT5, LY6E, PLIN2, ZMYM6, B3GLCT, SLC20A1, ARB2A, IRF7, BAIAP2L1, NOP56, MZT2A, GTF3C4, CDCA3, RAD51C, DDX20, RPL22L1, BCL2L2, SCLT1, NUDCD3, PDX1, CASZ1,
PPDPF, KANK1, NOVA2, FABP5, HAT1, S100A3, LIPT1, HEATR3, MED19, MOXD1, RNF223, ZNF697, GORAB, PPP3CC, FYN, P2RY2, C14orf39, IFI35, RUNDC1, PIGU, SMURF2, NBEAL1, IVNS1ABP, APP, PALM3,
TNNT3, FNDC3B, SUSD1, PARP12, FRAS1, CDC73, QKI, VPS4B, PDRG1, ZYX, STX5, MXD4, IL22RA1, IFFO1, WWC2, MVB12B, PCYT2, ALG3, PCED1B, SNRNP25, SPAG6, DAZAP1, CNIH3, GDF5-AS1, SSH1,
AKR1C3, CDAN1, TBC1D8, DCUN1D2, RTL8A, MARK4, TACO1, STRN, MAP3K5, PPT1, MCL1, SUV39H1, BCL7B, MINPP1, RPS27L, PTPN23, KIAA0586, MRGPRF, SUGT1, APOLD1, DAB2, ITPRIPL1, CCDC42, VIPAS39, FAM228B,
ZNF704, SLA2, GSTCD, PLK2, ISL1, R3HDM1, CBX2, CDK1, NCOA7, CPLANE1, RAB35, SNX11, DMKN, SMCO4, SYTL1, TOR1B, VDAC3, ACSL6, PPIF, TIMMDC1, ZIC2, RAI14, DNMT3L, CYB5R3, LCLAT1,
PROX1, TSFM, TRIM45, STRAP, ZNF564, MEAK7, ZNF711, NRBP1, ADAMTS18, ARRB2, PMVK, ATAD3C, PHOSPHO1, CEP57, GPRIN3, PCBD1, GLCE, C18orf54, ITGB3, OVCA2, GOLM2, TXNDC9, KIRREL1, MT1X, PAG1,
ZNF141, AKAP9, TGFA, ADAMTS19, SERPINE2, TCF24, CPSF3, TREML1, LIMD1, SPIB, NENF, TAF1D, NR4A3, NFKBIE, LHFPL5, FDX1, BOLA1, SLC46A1, STARD7, ADORA2A, MADCAM1, TRPM4, HIGD2A, MANBA, CMTM3,
SPOCK1, SOWAHC, LNX2, SELE, MTO1, CDK14, WDR44, CMPK1, F13A1, H1-0, RPS24, ZNF569, OSBP, NFE2L3, UBE2E1, ZNF616, MEGF11, KDM6A, PPM1B, FHDC1, CMC1, TMC6, PHF3, STX4, FAM43A,
CCDC170, MAP4K5, CARS1, MRPS2, CIMIP6, MARCHF9, NOTCH2, TAGAP, KRT7, RNASEK-C17orf49, RUSC1, APCDD1, TRIM24, SCN7A, SLC1A3, SLC25A36, HLA-DOB, FKBP1A, STAT2, SEMA5A, USP20, PCGF6, AZIN1, ZNF582, BHLHE40,
ASPA, ABHD14A, FBLN7, KPNA7, MRPS27, SCNN1G, KLHL25, ATXN1L, SLC26A6, SHMT1, JRKL, SENP3-EIF4A1, ZDHHC20, BCL2L11, QTRT2, RPS6KA2, VTCN1, SFN, SPECC1L, PDIA3, FAM174C, RPL14, SLC35D1, CFAP298, PLPPR3,
TCAIM, INSM2, LEO1, PGBD2, BCAS3, ATF6B, NOP10, EFNA4, CKAP5, RHBDD3, TBCD, SDHAF4, LINGO2, SESN3, NUDT6, BAZ1A, CDK11B, HIGD2B, C2CD2L, ANKRD28, CD79B, SNX2, PRELID1, CDKN2A, SLC52A2,
ATP5MC2, MRFAP1, GNAL, TMTC2, PLEC, LY6G6D, TRAF3IP2, DHRS3, CARMIL2, ST20, ZNF425, ACD, SPG7, OCLN, DEGS1, MTMR7, MTFR2, PPP1R3D, TMEM106B, IL40, EDN3, TIAL1, ZNF670-ZNF695, FNDC11, SMIM5,
SLC19A1, TFE3, LSM3, DHRS12, TCN2, MTFR1, HDAC1, UNC80, FAM182B, TNPO3, TMEM132E, PNRC1, ST3GAL6, CPXM1, GRAMD1C, PELO, CA13, PON2, ITGB7, DENND11, NECTIN4, CBX5, TANGO2, KIAA1586, PDE4A,
ZNF296, AGBL2, FLOT2, TRPM2, MRPL44, TRIP4, ITM2B, RNF224, TMEM255A, NPFFR2, ZNF235, ZNF70, RAB5A, FBXL5, TJP1, MED1, MAP3K7, GMEB1, TMEM132A, USP9X, PPCDC, GNAO1, ANAPC11, KATNA1, CEP295,
TMED1, MPPED2, EN1, KLHL7, NDUFS6, COL12A1, DNAJC10, DNAL4, CUTC, USP11, SACK1D, MKRN1, NMRK1, PPP2R3A, SSH3, WASF1, DBN1, LINGO1, VPS28, PDCD4, MED7, AGO2, TRIM61, CEP78, RASD1,
SLC16A6, MRPS10, CIP2A, RHCE, DNAI7, NSD1, ZNF567, PIGS, TMEM183A, MPC1, STEAP4, GJD3, FSIP1, ZC3H7B, MOK, ASMTL, RAB3B, NUDT8, REG1A, RAPGEFL1, MAPK8IP1, ENDOV, GJB6, ADAMTS10, C1QA,
ZNF703, EMX1, KCNG4, ZNF441, ATP5MF, AP5B1, GTF2H5, GJB3, MMD, CFAP90, PRKAG3, MSX1, ARID4B, ETHE1, CLYBL, CEP112, NQO2, SNRPA, KCNG3, SIRT7, TMEM74, CXADR, CYP4F3, TIMM10, UROC1,
RPS15A, PHETA1, REV1, UBE2L6, PDGFB, TMEM270, CASD1, RUFY1, KLRC4-KLRK1, INSL5, STARD3NL, SUN1, RLF, EPHA3, RSPH1, PPTC7, PRPF40A, PFN4, AASDHPPT, KCNIP3, NUB1, ZNF451, NRL, B4GALT6, CCNH,
CRYZL1, CRIPTO, D2HGDH, TMEM39B, CSAD, EPB41L5, BCLAF1, NRSN1, BICRA, GNG7, C6orf132, CAMKK2, FBXW9, PDGFRA, NUP188, ZNF34, CUEDC2, GOLGA7, SARS2, IDH1, RNF10, COQ10A, NAALADL1, DHFR, PTEN,
UPK3B, NECAP1, GRK4, TUBA4B, CDKN1C, HIP1, ISM1, SS18L1, IARS1, MAK, CDK19, RBM4, MPV17L, UCHL5, RAB27B, ZNF433, CLTC, CCL15, ZNG1C, TRAJ31, UEVLD, HS6ST1, CYB5B, CSRP2, ZNF282

Transcription factor: TFAP4 (transcription factor AP-4)
